Disease: Wolfram syndrome
Species: Homo sapiens
Database: Rat Genome Database disease ontology annotations
Description: A syndrome that is characterized by diabetes mellitus, optic atrophy, and deafness.
Identifier: DOID:10632
Synonyms: diabetes insipidus and mellitus with optic atrophy and deafness; diabetes insipidus, diabetes mellitus, optic atrophy, and deafness; DIDMOAD; DIDMOAD syndrome; DIDMOADUD; WFS
Parent terms: is a Deaf-Blind Disorders; is a Hereditary Optic Atrophies; is a diabetes insipidus; is a type 1 diabetes mellitus
Child terms with annotated genes: autosomal dominant Wolfram syndrome (2); Wolfram syndrome 1 (1); Wolfram syndrome 2 (1)
Evidence codes: EXP inferred from experiment; IAGP association of genotype and phenotype

Genes annotated directly (2):
- WFS1 (wolframin ER transmembrane glycoprotein): EXP from CTD PMID:24705017; IAGP from ClinVar; IAGP from ClinVar PMID:10521293; 6 more
- MT-ND1 (mitochondrially encoded NADH dehydrogenase 1): IAGP PMID:9309689

Further genes annotated to more specific terms (2):
- CDK13 (cyclin dependent kinase 13)
- CISD2 (CDGSH iron sulfur domain 2)
